GO term: negative regulation of type II interferon production
Species: Bos taurus
Database: Gene Ontology annotations
Description: Any process that stops, prevents, or reduces the frequency, rate, or extent of interferon-gamma production. Interferon-gamma is also known as type II interferon.
Identifier: GO:0032689
Synonyms: down regulation of interferon-gamma production; down-regulation of interferon-gamma production; downregulation of interferon-gamma production; negative regulation of interferon-gamma production
Parent terms: is a negative regulation of cytokine production; is a regulation of type II interferon production
Regulates: negatively regulates type II interferon production
Aspect: biological process
Evidence codes: IBA biological aspect of ancestor; IEA electronic annotation; ISS sequence or structural similarity; NAS non-traceable author statement

Genes annotated directly (4):
- ZC3H12A (zinc finger CCCH-type containing 12A): involved in, ISS; IEA
- IL10 (interleukin 10): involved in, NAS PMID:11943322
- C1QBP (complement C1q binding protein): involved in, ISS; IEA
- LGALS9 (galectin 9): involved in, IBA

Genes annotated directly: involved in, IEA (7):
- CD274 (CD274 molecule)
- FOXP3 (forkhead box P3)
- IL33R (interleukin 33 receptor)
- LAPTM5 (lysosomal protein transmembrane 5)
- NR1H4 (nuclear receptor subfamily 1 group H member 4)
- PDCD1LG2 (programmed cell death 1 ligand 2)
- VSIR (V-set immunoregulatory receptor)
